# PITX2 (paired like homeodomain 2)

Organism: Homo sapiens
Source: RegNetwork

Targets (17):
KAT5 ABCB1 PLOD1 FSHB WNT2 PRL FGF16 CTNNB1 HDAC1 GNRH1 LEF1 LHX6 WNT5A PITX2 PROP1 PDLIM1 SLC13A3
